Spondyloepiphyseal Dysplasia Tarda, X-Linked
Homo sapiens, DisGeNET, curated associations

UMLS: C3541456
Class: Congenital Abnormality

Associated genes (16):
- TRAPPC2 (trafficking protein particle complex subunit 2): score 0.80; CTD, GENOMICS_ENGLAND, UNIPROT; 3 papers
- COL2A1 (collagen type II alpha 1 chain): score 0.31; CTD; 1 papers
- BCL2 (BCL2 apoptosis regulator): score 0.30; CTD; 1 papers
- COL9A1 (collagen type IX alpha 1 chain): score 0.30; CTD; 2 papers
- COL11A1 (collagen type XI alpha 1 chain): score 0.30; CTD; 1 papers
- FLNA (filamin A): score 0.30; CTD; 1 papers
- FLT1 (fms related receptor tyrosine kinase 1): score 0.30; CTD; 1 papers
- GLB1 (galactosidase beta 1): score 0.30; CTD; 1 papers
- HSPG2 (heparan sulfate proteoglycan 2): score 0.30; CTD; 2 papers
- KDR (kinase insert domain receptor): score 0.30; CTD; 1 papers
- VEGFA (vascular endothelial growth factor A): score 0.30; CTD; 1 papers
- CHST3 (carbohydrate sulfotransferase 3): score 0.30; CTD; 1 papers
- ADAMTSL2 (ADAMTS like 2): score 0.30; CTD; 1 papers
- DLL3 (delta like canonical Notch ligand 3): score 0.30; CTD; 1 papers
- SOST (sclerostin): score 0.30; CTD; 0 papers
- TRPV4 (transient receptor potential cation channel subfamily V member 4): score 0.30; CTD; 1 papers
